Organism: Homo sapiens
Source: Probes & Drugs

Targets (4):
- CCNK (cyclin K): biochemical pActivity 5.0
- CCNH (cyclin H): biochemical pActivity 6.2
- CDK12 (cyclin dependent kinase 12): biochemical pActivity 5.0
- CDK7 (cyclin dependent kinase 7): biochemical pActivity 6.2

Compound: PD224550
